Organism: Homo sapiens
Source: DisGeNET, all sources
Class: Disease or Syndrome

Score 0.1 to 0.3 (13):
PTPN11, RAF1, BRAF, KRAS, KITLG, MITF, PRKAR1A, MAP2K1, MAP2K2, SOS1, STK11, TYR, DSTYK

Disease: Multiple lentigines
UMLS: C1328931
